Organism: Mus musculus
Source: Enrichr library ChEA 2022
Set type: target genes near binding peaks of a transcription factor in ChIP experiments
Resource: https://maayanlab.cloud/chea3/

Genes (2774):
Ltc4s, Tmx3, Immt, Fbxl14, Klf13, Gnpat, Tox4, Mtmr3, Slc44a3, Bcl2l1, Glipr2, Grk5, Usp29, Pecr, Kcnk15, Rnf11, Nat8l, Kif18a, Fcf1, Ccdc124, Cdk3, Pja1, S100a3, Actg2, Clca1,
Twsg1, Stard13, Ifnar1, Scel, Acad9, Cdca5, Bicd1, Cdk19, Synj2bp, Col23a1, Polr1c, Xbp1, Otud5, Nif3l1, Enc1, Tmem170b, Arid5b, Nt5c2, Cat, Derl1, Adam30, Pigw, Eif4enif1, Col5a2, Ddr2,
Raf1, Serf2, Atp10b, Rpl28, Znrf2, Gpd2, Kcnq4, Rufy4, Cav1, Lyst, Stx6, Arsj, Anxa2, Tnpo3, Epha6, Mtmr10, Ubc, Krt80, Sp7, Prdm1, Tax1bp1, Foxo1, Rasl11a, Mmd, Cnbp,
Parp9, Tubgcp3, Inhbb, Hspa13, Ankrd11, Terf2, Rnft1, Hdhd3, Tapt1, Pxt1, Bmp7, Ranbp3l, Actr1a, Panx3, Mkln1, Slc16a1, Kdr, Gpr88, Col3a1, Herc2, Cradd, Nbr1, Ephx1, Trps1, Gstt2,
Fbxo7, Cblb, Atg10, Ndufv1, Snx7, Cldn12, Ppp2r5a, Galnt2, Cdc50b, Tll1, Capn3, Adcy8, Sp1, Nat2, Slc38a1, Rpl27, Sash1, Ndufb3, Dnajc17, Vps13b, Ganc, Adhfe1, Clec2d, Psen2, Polr2j, Col12a1,
Pik3cg, Guf1, Xrcc3, Tacc1, Cav2, Nedd4, Idi1, Lenep, Med27, Lrrc4, Zbtb34, Capsl, Dgcr6, Cops4, Col1a2, Ncor2, Trpv3, Ube4a, Cobll1, Gtf2h4, Alg14, Mylk, Smarcal1, Ina, Nnat,
Myl10, Anxa3, Slc45a1, Rin2, Rnase13, Steap3, Megf9, Zbtb24, Cct3, Them4, Frg1, Cpsf7, Arid1a, Ppil1, Trib3, Pparg, Trub2, Hic1, Lypd1, Mme, Ucp3, Actr5, Fignl1, Acox1, Filip1l,
Ciz1, Rho, Serp2, Med8, Minpp1, Vac14, Pah, Denr, Prok1, Dab2ip, Polr3f, Mark2, Svop, G0s2, Tmem38b, Parp11, Mospd3, Eif4h, Mid1, Ormdl3, Slc4a1, Sgtb, Krt79, Alkbh5, Slc35e4,
Ssr3, Plac8, Tpt1, Cpm, Rab44, Slc7a1, Foxj2, Vps52, Wdr77, Egln3, Bzw1, Chaf1a, Evx1, Xpo1, Hspa4l, Aebp2, Rabl3, Abcb10, Rad1, Cdc27, Spry4, Sp2, Mylk2, Klf2, Picalm,
Nop2, Rad50, Wwox, Gfpt1, Phb2, Vrk1, Vps4a, Akap6, Jun, Galnt13, Tmem179, Commd10, Slc22a23, Hook3, Mxi1, Cdkn2c, Gtf3c3, Phyh, Pbx1, Tia1, Tox, Ift38, Cpne5, Cdk18, Sbk2,
Rasa3, Rdh8, Pla2r1, Sesn2, Exoc6b, Nck2, Ift140, Camk2d, Dytn, Dennd2a, Myo5c, Eps8, Nmnat2, Aldh3b1, Angptl7, Tmem43, Invs, Ttll5, Ccdc122, Nrip1, Shoc2, Dnajb12, Pus7l, Ube2c, Zbtb16,
Glg1, Edar, Pcdh18, Dhrs7, B3gnt9, Poc1b, Erlin1, Gpr146, Srgap3, Pdk4, Ltbp2, Inhba, Aup1, Ndufc2, Dbt, Suclg1, Erf, Tmem53, Naa30, Commd7, Etv3, Alas2, Cryaa, Grhpr, Nrg4,
Copb1, Krt36, Dnttip1, Pex26, Angptl4, Marcks, Riok2, Klhl25, Ppa1, Birc6, Galk2, Lamc2, Cstf3, Hivep1, Lck, Slc16a11, Odf2l, Amn1, Fbxl18, Apool, Vgll4, Chpf2, Adra1d, Sp140, Slc45a4,
Lmna, Agxt, Phox2b, Itsn1, Gltp, Tigd2, Zbtb39, Eef1e1, Adck2, Sfxn1, Supt3, Cpvl, Ssbp2, Klf15, Kif13b, Ankrd34a, Tra2b, Zp2, Ell, Acot1, Mgat4b, Sirt4, Maf, Eif1b, Stx16,
Gtpbp1, Hcfc1r1, Ggta1, Pla2g15, Snta1, Plek2, Stoml2, Meis2, Asprv1, Tle3, Wdfy1, Dbr1, Prlr, Ttyh2, Tatdn2, Lsm2, Secisbp2l, Dync1li1, Elovl5, Hnrnpu, Fundc2, Fzd2, Nfkb2, Ctsb, Rb1cc1,
Sema5b, Slc2a13, Dolpp1, Sema3a, Efemp2, Tmbim1, Papola, Fggy, Prg4, Irf2bp2, Klf3, F11r, Slit3, Wiz, Tram2, Arhgap11a, Phf20, Ints7, Plcb4, Zcrb1, Rassf10, Lrig2, Rhebl1, Csnk2a2, Nup205,
Mrpl9, Maff, Etnk1, Gbp2, Eif3a, Ckb, Cpsf6, Capn8, Gda, Dock8, Farp1, Cdca7, Opa1, Per1, Slc12a8, Mrap, Naif1, Prr13, Rdm1, Mlxipl, Cebpg, Aga, Rab5a, Tulp4, Gtf3c5,
Kbtbd8, Tcf4, Kbtbd12, S1pr4, Whamm, Slc20a1, Alg9, Atp8b1, Gbp5, Syt13, Mylip, Ahcyl1, Trim8, Gse1, Mtmr4, Gpam, Tbx18, Slc22a12, Prpf40a, Dgat2, Anxa5, Uba2, Coq2, Aff3, Frmd8,
Shc1, Psap, Cd164, C2cd2, Rnf4, Ggct, Gls2, Mybpc3, Tbl1x, Notch3, Rnf222, Zdhhc1, Son, Lin52, Ears2, Ptgr2, Pak1, Cggbp1, Sec16b, Pank3, Nqo1, Hspg2, Fam50b, Nfe2l2, Tpd52,
Angpt2, Lpgat1, Cript, Pik3r1, Pard3, Anxa1, Foxp1, Naa40, Pum1, Tkt, Osgin2, Bcs1l, Ptx3, Rhobtb1, Nfix, Pms2, Dsn1, Jkamp, Asb15, Psat1, Jazf1, Mybpc1, Kcne2, Sgip1, Rnf24,
Zc3h12a, Srxn1, Phf5a, Mul1, Tiparp, Bcar3, Lman2l, Kctd10, Trim71, Dusp5, Kcnk6, Ebf1, Cpn2, Senp2, Ttll12, Ttll1, Gata6, Mocs3, Cdkn2b, Zfyve19, Ccnl2, Tm9sf3, Esm1, Prkcsh, Rhot1,
Vstm2l, Lrrc39, Zswim3, Heca, Apoa1, Ripk2, Vps4b, Nrg1, Trim44, Usp24, Ippk, Acbd5, Lonrf2, Synpo2, Dusp10, Vgf, Ngly1, Kcnn1, Myh10, Nup54, Galnt9, Golga4, Lrrk2, Oma1, Mink1,
Spsb2, Btg2, Snx31, Acap2, Anapc7, Pde6b, Lim2, Hpse2, Lama4, Impg2, Tktl2, Ap1ar, Fkrp, Trim47, Kdg4, Traf3ip2, Mdc1, Ppp1r10, Ttll10, Galnt6, Pex11a, Mrps18b, Pmepa1, Cxcr5, Ccdc18,
Htr7, Bmf, Mrm1, Tyw1, Rnf20, Sh3rf1, Parva, Tbp, Sft2d3, Twist2, Fosl2, Nxf1, Nol11, Irs2, Bahd1, Rgs14, Aqp7, Arfgap2, Ddx20, Itgae, Ido2, Wnt5b, Gap43, Amotl1, Stard3,
Nnmt, Esyt1, Paip2, Ccdc73, Hoxa7, Efnb2, Rab3c, Bcat2, Gin1, Cdc42bpb, Cct8, Slc35a5, Lpxn, Tbc1d16, Prrx1, Nr1d1, St6galnac2, Hnrnpa0, Txndc12, Prelp, Slc14a2, Snapc3, Tmem86a, Rpl18, Apobec4,
Ypel5, Rap2b, Polr3b, Abl1, Tbk1, Stim1, Sbno2, Midn, Coq10b, Ngrn, Eml6, Ywhaz, Map3k8, Cxcr1, Arg2, Slc22a1, Usp8, Ttc39b, Csnk1g2, Laptm4a, Nenf, Tnpo1, Stx18, Rplp2, Slc15a1,
Mc2r, Npc1, Mitd1, Rfesd, Luc7l2, Alcam, Gmpr, Stat5a, Hnrnpl, Plcb1, Adrb1, Mnt, Ebf2, Hspa5, Ranbp2, Tpr, Cdt1, Hat1, Atp6v1c1, Cnot12, Syde2, Rbm15, Thap6, Fpr1, Rdh14,
Impa1, Stambp, Gins4, Ranbp3, Ly86, Coro6, Mybl1, Ldlrap1, Pdgfra, Msl2, Cwc22, Cdc7, Cand1, Pkig, Ing3, Aldh1a3, Rbms3, Tnfrsf1b, Cnot8, Pole4, Sox11, Phkb, Daam1, Ddx5, Stil,
Syne2, Zc3hav1l, Pemt, Hivep2, Atg4c, Lmo4, Uchl5, Arf6, Lypla1, Creb3l1, Tnks2, Gtf2f1, Brd7, Pcbp2, Fosl1, Dnttip2, Fbxo4, Timm17a, Ywhag, Cutc, Ror1, Ror2, Ccdc68, Csdc2, Iscu, Dcun1d5,
Slc3a2, Bcl2l11, Nsfl1c, Drc10, Mas1, Tmem131, Axl, Reep3, Paics, Brd4, Cpa3, Ptgs1, Ninl, Sik3, Arhgap27, Sp3, C1qb, Kcmf1, Stx8, Ate1, Snx29, Zan, Fam181b, Mgst3, Aarsd1,
Snrnp35, Nrbf2, Immp1l, Rab11b, Abcg2, Cbx3, Pim3, Fcgrt, Npr3, Ddi2, Card10, Bcl2l13, Tcf7l2, Klhl2, Wdr36, Zmat5, Psmc1, Hdac8, Prss35, Lhfpl2, Rbpj, Tmem87b, Spata22, Nufip2, Rcan1, Rcn1,
Qpctl, Trappc5, Lipa, A1bg, Mapk6, Elk4, Fam120a, Abhd5, Prkar2a, Trib1, Grxcr2, Polr3k, Adat2, Hrct1, Fut8, Adamts8, Uvrag, Fam110c, Cdca7l, Slc5a6, Heatr5a, Prdm11, Ptma, Lpin1, C1galt1,
Ncoa3, Cpa2, Tchp, Dpysl4, Itih5, Ccdc87, Abcd2, Rcl1, Pitpnm1, Slc19a2, Ncoa4, Acot2, Dhcr7, Pcdh7, Sec24b, Rapgef1, Zfp3, Pecam1, Wdr41, Agk, Zc3h4, Ube2k, Mrpl33, Psma5, Gabarapl1,
Tsc22d2, Cdh13, Hey2, Sh3bgrl, Aip, Galnt12, Crem, Rbm33, Fam107b, Ptpn1, Ing4, Ano6, Ablim1, Ppp1r1c, Ccnd2, Thumpd3, Dpp8, Clasp1, Hivep3, Igf2bp2, Ccnl1, Wdr25, Prss22, Surf2, Dhx15, Hrh2,
Fndc8, Btg1, Ddit3, Ppargc1a, Id4, Tnfrsf8, Pomt1, Ndufs4, Cept1, Fam89a, Cox19, Ptrh2, St3gal1, Sox5, Sema4f, Myc, Epsti1, Hira, Sox2, Cx3cl1, Calu, Mrps6, Zc3hc1, Vps13d, Aloxe3,
Glrx, Lhx2, Pfkp, Rps14, Stambpl1, Fbxo45, Abcd1, Dbi, Mtor, Map4k3, Pmch, Eif2b5, Hexim1, Ehhadh, S1pr3, Akt3, Hnrnpa2b1, Nfkbiz, Spatc1, Cabp4, Fat4, Rftn2, Atl2, Kif5c, Fam120b,
Aurkaip1, Ctnnd1, Tnfaip3, Srl, Tmem184b, Ltbp3, Scara5, Snrpd3, Creb3l2, Tbcd, Arhgap9, Rnase4, Mapk8ip1, Fam133b, Mex3a, Klhdc10, Dyrk1a, Fbxo42, Ppp1r9a, Styk1, Fam20c, Usp48, Tdrd5, Dgkd, Musk,
Fkbpl, Nav3, Itm2b, Wrnip1, Pax3, Eno1, Igfbp4, Arpp19, Chchd4, Pnpla2, Anapc10, Setd5, Slc20a2, Tbcc, Tacc3, Scgb1a1, Usp9x, Ttll7, Carhsp1, Snap25, Bicc1, Rac1, Actb, Mypop, Bmp8a,
Mtf2, Pdp2, Arhgap25, Paqr3, Abr, Mrps18a, Prcc, Cdh5, Mbtd1, Slc33a1, Eny2, Cog4, Naa20, Tsen2, Gbx1, Lrrfip1, Cd200, Fos, Iqsec1, Aldh18a1, Dapk1, Ppp2r2a, Sgk2, Gcgr, Fbxw2,
Zfand3, Tpra1, Bnip1, Snn, Larp1, Rab31, Ipo5, Slc22a16, Sh3bp4, Mynn, Clstn3, Ankrd28, Luc7l, Zfand2a, Slc25a1, Rtn4rl1, Nmt1, Dld, Tmprss2, Ifng, Tspan12, Gne, Tns1, Asf1b, Klhdc7a,
Atxn10, Tpd52l2, Tmigd1, Tigd4, Lnx1, Hibadh, Hsph1, Mtmr14, Stam2, Nudt5, Dram2, Phlda1, Ganab, Cylc2, Plin2, Slc38a4, Lipe, Zfyve21, Pkd2l2, Zcwpw1, Tecpr1, Rmnd1, Calml3, Tmem45b, Sik2,
Mansc1, Dnajb7, Zscan12, Cxcl5, S100a11, Kcnk3, Zfand6, Bicd2, Sema5a, B3gnt4, Rhof, Erlin2, Ankrd50, Dlg1, Snx12, Vps72, Il17f, Plce1, Rbl2, Slc22a2, Azin1, Fntb, Glcci1, Spr, Eef1g,
Fubp1, Nedd9, Fscn1, Slc25a26, Fbxo36, Spop, Rras2, Akr1d1, Hnrnpd, Carf, Adipoq, Klf7, Nid1, Map4k4, Zbtb38, Mgrn1, Mecom, Pet117, Ube2f, Ascc2, Psmb3, Chst11, Agpat1, Eea1, Crtc2,
Tmem126b, Ndst3, Pcgf5, Rasgrf2, Xdh, Etfa, Cks1b, Psmd9, Rhob, Immp2l, Parp16, Egfl7, Prr5, Nr6a1, Ide, Gfod1, Art3, Wdr86, Rpl4, Il17rc, Topbp1, Znrf4, Pole3, Pla2g4b, Tmco4,
Nedd4l, Gsr, Zbtb5, Cnnm2, Arhgap1, Chd9, Syap1, Smg7, Fkbp1a, Trim25, Ercc4, Kif3c, Stat1, Ppp2r2d, Git2, Arl5c, Noc3l, Myl12b, Carns1, Syne1, Gpr61, Enox1, Iffo1, Usp47, Timcc,
Bpgm, Rps29, Vps37a, Gsn, Zc3h12d, Rnf122, Rmnd5a, Nsmce2, Zranb1, Junb, Fign, Slc34a2, Rce1, Tcf7l1, Nipbl, Fgfr1, Grm4, Dennd4b, Prr14, Usp2, Syngr1, Ech1, Pkdcc, Cd300e, Ctnnb1,
Dlx2, Wdr18, Cbfa2t2, Rngtt, Ndufb5, Upk3b, Zbtb8os, Pde1a, Tomm20, Gsdmc, Unc119b, Gdf5, Elovl6, Bcl2l10, Uts2r, Ccr7, Wasl, Prdm2, Nlrc3, Prdm13, Pdcl2, Tjap1, Wdr27, Sgms2, Cxcl12,
Mrpl11, Pltp, Mpst, Sh3pxd2a, Arnt2, Pigl, Dot1l, Chst12, Atp6v1e1, N4bp1, Tmem174, Grn, Agmat, Abcb4, Sun3, Eif3f, Zbtb7b, Cirsr, Zbtb10, Rassf2, Spaca1, Atp1a4, Fhl2, Flrt3, Gpc6,
Rc3h1, Bace1, Rrm1, Arhgap12, Ntsr2, Slc26a11, Tlk1, Rpl34, Plekhh2, Wasf1, Ptgis, Jakmip3, Mdfic, Cd82, Tfip11, Srd5a1, Spty2d1, Noc4l, Adh5, Slc6a6, Prrt2, Snap23, Smc5, Helb, Cep250,
Nagk, Rest, Nat1, Ptp4a2, Rnf114, Coq5, Gpm6a, Piwil4, Actl7b, Fstl1, Baz1b, Edem1, Ccng2, Nbn, Vkorc1l1, Kdm5a, Klf4, Ankrd13c, Med4, Chid1, S100a10, Mcph1, Snx16, Kbtbd11, Casp8,
Naf1, Cdh2, Ptpra, Pdzd2, Xpc, Ogfod2, E2f3, Ubxn7, Uqcrh, Slc25a5, Erc1, Jagn1, Insig1, Ube2q1, Stk36, Lama2, Ctu1, Lzts2, Katnal1, Fzd4, Zfp36l1, Ttll8, Fbn2, Aldh1l1, Syt2,
Cdipt, Galns, Trpv1, Ssh1, Map3k4, Atp8b2, Trim6, Frat1, Zc3h6, Fam20b, Ace, Gadd45g, Msl1, Tmcc1, Igfbp7, Ppfia4, Ptpdc1, Kif21a, Coq10a, Frmd4b, Twf2, Twf1, Erp29, Atxn2, Lcorl,
Zzz3, Atp13a3, Strap, Osbpl3, Podn, Thg1l, Prkd2, Col27a1, Atf7ip, Rapgef2, Wasf2, Hmg20a, Usp46, Cxcl1, Hk2, Mthfd2l, Cpn1, Slc38a2, Nek6, Taok3, Grin2b, Mthfr, Pmfbp1, Cenpo, Lnpep,
D2hgdh, Bcar1, Arhgap40, Glrx5, C1rl, Glis3, Ap3s1, Scamp3, Sack1f, Nova1, Ccl26, Naa25, Ulk1, Usp12, Ahnak, Bscl2, Bcl6, Nln, Rtkn2, Scoc, Traf6, Pptc7, Atp6v0a1, Aox1, Cox8c,
Ednra, Tsc1, Zmiz1, Spocd1, Gdpd2, Rps21, Epb41l4a, Spg7, Tmem233, Mrpl30, Kat2b, Pgm2, Lrch3, Lrrn4, Gnas, Syt12, Gart, Sit1, Clpx, Col4a2, Cbx4, Tmem106a, Ndufb7, Fbln2, Nuf2,
Atp10a, Taf11, Sumf1, Rnf13, Nek7, Cdhr2, Srd5a3, Kifc3, Ptbp2, Paqr9, Adcy9, Cry2, Fgd6, Ddhd2, Fmc1, Mical3, Rasl11b, Cpsf2, Gnat3, Hmgb1, Ndufb10, Dlg2, Rwdd3, Tpm4, Cfi,
Dusp22, Cct6a, Rnf144a, Bcl9, Arsb, Morc3, Fndc7, Pitpnm2, Aatk, Pdia4, Sh3glb2, Cd36, Scarb1, Dohh, P2rx7, Sorcs2, Unc45a, Capg, Mrpl46, Yars2, Hacl2, Vegfa, Dtl, Myt1l, Ctla4, Lrrc59,
Triap1, Afap1l2, Commd9, Tob1, Terf2ip, Myrip, Sh2d4a, Slc29a2, Lmln, Psme4, Mrpl21, Thbs1, Bckdhb, Otud7b, Cpt1a, Chka, Cops7b, Nfatc1, Prkaa1, Sh3tc2, Ttl, R3hdm1, Zyg11b, Slc1a5, Srgn,
Dctn6, Bmp2k, Kif1a, Cnst, Ssbp3, Map3k14, Myh9, Snrnp27, Tarbp2, Asap2, Ptgfrn, Rpusd4, Gsto1, Abca9, Klhl8, Hoxc8, Tbc1d9, Cdx2, Fzd7, Cdc42bpa, Spp1, Fgf10, Aff1, Kctd2, Efcab7,
Cwf19l1, Cth, Rfc1, Vrk2, Kpna3, Pde4dip, Mcts2, Rpn1, Smg1, Tra2a, Hrk, Nanog, Pik3ap1, Sod1, Rnf144b, Arhgap24, Tcn2, Nr4a3, Inmt, Sap130, Sf3b3, Rsbn1, Sdad1, Chchd5, Abcd3, Zfyve28,
Timp4, Bambi, Fads2, Endod1, Arpc5, Anapc1, Ubb, Stag1, Tnn, Fam117a, Afap1, Pdlim5, Nrp1, Memo1, Rreb1, Pitrm1, Rab8b, Psenen, Nr2f2, Rabgef1, Slc44a1, Kdm4a, Asap1, Map3k11, Ghitm,
Lims2, Hoxa1, Bcl7b, Kdm5c, Arhgap29, Taf15, Angptl2, Npat, Ksr1, Adh4, Erc2, Dapk3, Bend4, Ddx42, Hyal2, Zkscan3, Creld1, Ppid, Eif4g1, Smurf2, Clrn2, Cd37, Znhit3, Sema3d, Snap91,
Tceanc, Ddx28, Hpgd, Gbp3, Fbxl17, Clec11a, Wdr7, Nfil3, Sgms1, Ak5, Fbp1, Ppp1r3c, Samd4b, Sec22a, Lactb2, Man1c1, Irf4, Nlrc5, Sardh, Maml2, Nom1, Rrp9, Agpat4, Heg1, Ace2,
Bcl9l, FUT10, Cldn20, Dffa, Rab26, Hsd17b13, Kazald1, Atf4, Angpt1, Jag1, Fstl4, Gadd45a, Acvr2a, Camk1d, Fam53b, Aire, Klf9, Ndufa10, Commd2, Smarcb1, Teddm1a, Itpr1, Tmprss6, Mphosph9, Ndc80,
Prkag2, Cdk8, Plekhg6, Ralgapa2, Mxd1, Snx30, Nmu, Nop56, Atp1b3, Adcy7, Fa2h, Mta3, Cog2, Pomp, Mmd2, Fbxw9, Pdgfc, Tor1b, Dcp1a, Cxcl9, Ppdpf, Clec16a, Tomm6, Fnip1, Nav1,
Scmh1, Rpl31, Sqle, Cd109, Olfml2a, Hes7, Gsx2, Runx2, Vim, Ftsj1, Sorbs1, Tmem140, Fbxw8, Lin9, Sned1, Mrpl34, Cars2, Hadh, Mrps18c, Spg21, Nploc4, Mboat1, Klf6, Rock2, Tmem143,
Slc25a33, Pwwp2b, Fam110b, Sdha, Jak3, Bdh1, Eeig2, Slc1a3, Bloc1s3, Tsen54, Por, Aatf, Rabac1, Rabgap1, Top1, Bcor, Shq1, Adam23, Pkd1l2, Tef, Aven, Arhgef18, Syvn1, Gnl1, B4galt1,
Mcf2l, Capn9, Fnbp4, Ccdc88a, Slc37a3, Cyp26b1, Spred2, Vps25, Ppm1g, Tnik, Med13l, Spry2, Ranbp10, Foxd1, Itgb2, Fermt1, Cdkn1a, Leo1, Nt5e, Ptprk, Nfe2l1, Nrf1, Neb, Sh3tc1, Tank, Tm2d1,
Tjp2, Timm22, Trak1, Tmem109, Pygb, Irak1bp1, Prr5l, Irs1, Cenpp, Osbpl10, Dnajc5b, Prr16, Col5a3, Sipa1l2, Diras2, Muc13, Pxdn, Gprc5b, Smcr8, Errfi1, Cflar, Ier2, P2ry1, Tbl1xr1, Fam151a,
Mast4, Lmbrd1, Gmcl1, Sh3glb1, Pcdh1, Col5a1, Plekha3, Plekhm3, Apoc2, Ppil6, Grhl1, Col4a4, Eno2, Zfand5, Rab11fip1, Prnp, Utrn, Hmox1, Met, Fmnl2, Aoc3, Lhx8, Cyp1b1, Lrrc27, Bub1b,
Klb, Oxnad1, Prf1, Mta2, Kif16b, Ulk2, Tspan33, Rbms1, Rbak, Gpx1, Stk38l, Gsta4, Nup107, Ppm1l, Slco2b1, Phtf2, Arcn1, Lrp5, Api5, Dr1, Slc16a10, Atg5, Irx3, Cst3, Pafah2,
Tmem129, Ptar1, Polq, Pak3, Runx1, Fam53a, Rnf185, Phf12, Pip5k1b, Pikfyve, Sec24d, Acaca, Cntnap2, Dcp1b, Prex2, Igbp1, Epn2, Cish, Add3, Mdh1, Six1, Tbxas1, Slc7a14, Pla2g4f, Msrb3,
Gabrg3, Etv6, Tmcc3, Orai1, Cyp2u1, Bmper, Bid, Rhou, Atl3, Entpd5, Fbxo21, Lax1, Larp4b, Fgf1, Slc25a30, Npnt, Retn, Dnaja2, Nudt1, Rabgap1l, Mrpl1, Mapk8, Ripply3, Arid2, Tmem65,
Wdr91, Gnaq, Daxx, Scp2, Rgmb, Als2, Rheb, Sqstm1, Ptpn12, Dtwd1, Samd7, Shisa5, Ppm1a, Mprip, Wdr75, Cdc5l, Dhx40, Dlc1, Agfg1, Dusp12, Pcdh19, Adm, Ccdc80, Mtx2, Rtn3,
Hnrnpa3, Ch25h, Pknox1, Clic5, Tectb, Add1, Mpp2, Gpx4, Mmadhc, Tpst1, Cd68, Arhgap5, Shisa4, Gmps, Smo, Cd47, Slc38a6, Srpk2, Chd1, Atp6v1h, Neurl1b, Znrf1, Ints4, Irak2, Dhodh,
Fam98b, Sparc, Foxs1, Gcsh, Pold4, Cd93, Cln8, Trim24, Clip2, Mipol1, Npl, Rtn4rl2, Snx10, Arhgap21, Celf2, Trim27, Shh, Rps7, Gnptab, Fst, Matn2, Fam98a, Polr1e, Lsm3, Acer2,
Caprin1, Itpk1, Lpp, Adamts7, Hcls1, Tmem177, Tnfsf13b, Ywhab, Klf11, Clpp, Lypd6b, Cmklr1, Rbp7, Dusp11, Adrm1, Slc46a2, Csrp1, Polr3gl, Cd28, Fxn, Stat4, Cebpb, Ddit4, Kctd12, Cd69,
Csde1, Ift54, Ankrd33, Srp72, Gak, Triobp, Folr1, Fads1, Cyb5r3, Slc18a1, Ttc9b, Efna5, Pkn3, Mn1, Yme1l1, Wnt8b, Slc22a14, Tmem138, Palb2, Ttc33, Fank1, Agpat3, Mbnl2, Sspn, Sclt1,
Mrpl39, Tmod3, Prr3, Dnajc24, Mapre3, Lpl, Ubp1, Fabp4, Pdcl3, Kctd7, Nol8, Tmem216, Mesp1, Tnks, Mbp, Dpm1, Phlpp1, Gpd1, Gcnt2, Rad18, Cnksr3, Pappa2, Ncoa1, Rab11fip5, Lrrk1,
Mettl9, Ubac2, Akt1s1, Gchfr, Mapk14, A4galt, Sec14l2, Gins3, Wls, Ei24, Ercc5, Tmem39a, Fabp5, Magi1, Plscr2, Gtf2ird1, Sufu, Hcfc1, Cd80, Col15a1, Mrrf, Fzd1, Ino80c, Trib2, Adrb2,
Fat3, Tmem186, Hspa9, Ppp1r9b, Tgif1, Boc, Cdk1, Adam21, Gna14, Nkiras1, Pif1, Rilpl2, Stk35, Incenp, Pik3ca, Prpf38b, Yipf6, Arpc4, Hspb8, Cd81, Napepld, Plbd1, Pigv, Uroc1, Klhl5,
Naa10, Uhmk1, Mnat1, Rnls, Tmem64, Tes, Zmynd8, Wdr1, Serbp1, Acsl1, Sorbs2, Ift56, Pmp22, Tut1, Fgf2, Gclm, Stau2, Hes1, Arhgap23, Sod3, Rbbp8, Zfr, Casp9, Pds5a, Mrps23,
Litaf, Smad2, Nbas, Pdzrn3, Cap1, Foxn2, Tekt2, Tigd5, Col6a1, Stk11, Mapkapk2, Hmgn5, Hoxa2, Btd, Dnmt3a, Zfp82, Ncbp1, Dusp6, Epb41l3, Nat10, Psmc2, Robo1, Kras, Ccbe1, Ubqln1,
Pfn2, Hexim2, Thbs2, Ccdc57, Taco1, Mpp7, Kctd20, Thada, Aldh1a2, Crot, Amotl2, Slc2a1, Acsl5, Bbox1, Sp110, Pex1, Zcchc10, Dkk3, Clcn7, Pigp, Lrrc8d, Ccdc28a, Rnaseh2a, Xpnpep1, Ergic1,
Armc6, P2rx5, Ets1, Cyb561, Hus1b, Ahcyl2, Rap1a, Rttn, Rnd1, Prok2, Csnk1e, Flot2, Grk4, Prkci, Riok1, Dgke, Cilp2, Rnf7, Sag, Cdh18, Rbpms, Aldh9a1, Kcnc2, Slc7a10, B4galnt3, Fem1a,
Igsf10, Spats2, Tmprss11e, Mmp28, Bag4, Mrpl53, Rgl1, Nolc1, Fam13a, Slc22a5, Tmem176a, Bola1, Fndc3b, Fmod, Mgll, Ramp2, Tex14, Tmbim4, Cdk14, Plin5, Chmp5, Hsd17b10, Mylk4, Gale, Chst13,
Ppp4r2, Osr1, Mast1, Masp1, Tmem212, Ccdc91, Wipi2, Prpf6, Palmd, Far2, Dpy30, Prss36, Hells, Ccnk, Mblac1, Tnnt1, Ankrd17, Slc41a2, Dnm3, Tbc1d1, Ldb3, Fam180a, C1qtnf3, Osbpl1a, Rangap1,
Synj2, Tbc1d4, Aldh3b2, Brf2, Pkd1l3, Rnasel, Adprhl1, Alad, Gtf2a1, Dtx3l, Aplf, Foxj3, Smc1a, Bin3, Larp7, Fth1, Vps8, Vcpip1, Efemp1, Cep120, Chit1, Cycs, Fbxo11, Prickle1, Antxr2,
Tbc1d13, Cenpv, Dnajc15, Lekr1, Rab20, Pten, Mgat5, Sfmbt1, Hsdl2, Sfi1, Sipa1l1, Mbnl1, Mat2a, Fam43a, Pcsk4, Tfrc, Cldn15, Psmb10, Zeb2, Col6a2, Rpia, Trim7, Acvr1, Myo1c, Crebl2,
Cdx1, Lyrm1, Adcyap1r1, Exoc4, Jmjd4, Uqcrq, Slc5a7, Camp, Pdss1, Banp, Artn, Cdca3, Rnd3, Ap4m1, Gli2, Tssk6, Fbxo16, Zfp36l2, Drc8, Atp4b, Emilin1, Tcp11, Celf1, Hdac4, Nampt,
Gramd1a, Cldn4, Trim2, Clp1, Hspd1, Tmem198, Kcnk16, Lca5l, Chad, Mtdh, Egr1, Phf23, Hddc2, Dclre1b, Zbtb20, Atp6v1g3, Mef2d, Scamp1, Stk38, Sack1a, Dtx4, Dynlrb1, Rusc2, Fkbp10, Gapt,
H6pd, Arid1b, Edc4, Zyx, Pbx2, Palm, Ascl4, Fgl1, Ptn, Dixdc1, Camk1g, Slc17a5, Utp6, Ndrg3, Rybp, Wdr45, Aacs, Ccdc97, Haao, Serpine1, B9d1, Pck1, Arl2, Slc38a3, Smyd5,
Grb2, Haus1, Bco2, Tmem278, Upk3a, Rpl5, Plekhm2, Nr2c2, Nfat5, Klf14, Actn4, Lrriq3, Gramd4, Frmd4a, Duox2, Rbm47, Chchd3, Mad1l1, Rnf19a, Ugt1a1, Hace1, Pop4, Vps37b, Ldha, Selenbp1,
Wac, Uqcrfs1, Atg2a, Hexa, Htra3, Utp3, Hdgf, Spef1, Canx, Insr, Rnf125, Oit3, Crcp, Becn1, Onecut3, Gosr1, Kalrn, Serpinh1, Hsd17b12, Mc3r, Kcna7, Tnfaip8, Snapin, Fam76a, Ppm1h,
Mcl1, Dnajb6, Emg1, Preb, Lin7a, Prkar2b, Tmem44, Aco1, Ankrd24, Clec10a, Snrpc, Dock9, Ak2, Ttc39a, Scrt1, Scarb2, Cdc40, Ssbp1, Malt1, Stx1b, Tead4, Nfib, Gpatch2, Pde3b, Hectd2,
Mrpl16, Lrig1, Krt8, Adcy6, Vti1a, Sltm, Krtap11-1, Cs, Prim1, Plekhm1, Hcrt, Rcbtb1, Eif4e3, Smad6, Abcc5, Ly6e, Ywhaq, Cops6, Tanc1, Tmem39b, Ptbp1, Rprd1b, Zfp36, Cndp1, Hipk2,
Vwf, Tuba1c, Tspan3, Dmtn, Ints12, Rassf8, S100a1, Ifitm2, Umps, Bach1, Med11, Clec4f, Bdp1, Tbpl1, Frmd6, Gorab, Mpdz, Btbd16, Serinc5, Tmed2, Necap1, Cstf2t, Snx18, Fgfr2, Acp2,
F3, Grk6, Ly75, Arhgef10, Myom3, Rarres1, Dnajc11, Ctsl, Dhx8, Zdhhc17, Usp33, Uspl1, Cited2, Acta1, Sdccag8, Kdm3a, Eef2, Retsat, Mvk, Palld, Cftr, Coro2b, Cox11, Mlxip, Styxl1,
Hif1a, Mmp19, Vamp8, Acot7, Sema6d, Jarid2, Ppp1r3d, Dhrs3, Itga3, Ralgds, Crbn, Dera, Kdm5b, Zfhx3, Pmpcb, Tmem134, Uchl1, Mtm1, Nckap5l, Mtch2, Nhlrc4, Tgm2, Irf2, Capza2, Osbpl9,
Aco2, Ccdc54, Asxl1, Pon2, Metrnl, Atoh8, Pde4b, Pus10, Mocs1, Ppp2r1b, Usp28, Ehd1, Taf9, Spata4, Slc39a7, Man2a1, Ncald, Narf, Map3k1, Mab21l1, Nup214, Pfkfb1, Mlana, Thrap3, Mapre1,
Eif2ak1, Lcor, Zc3h7a, Aplp2, Hhipl1, Rpl37, Stx11, Taf1b, Atp6v0a4, Ret, Helt, Ubr4, Wwtr1, Twist1, Eif2b3, Lsm14a, Cacna1c, Gtf2b, Tns3, Adora1, Ndufb2, Dock5, Psmf1, N4bp2, Samd9l,
Arhgap26, Lbr, Serinc3, Dennd1b, Snip1, Rras, Polr2h, Svil, Clasp2, Marveld1, Ubd, Prpf4b, Astn2, Cops8, Mgat1, Mogat1, Ppp1r3g, Fbxl15, Acadm, Ctnnbl1, Cdkn2a, Adh7, Id3, Stx2, Sema3c, Adamts2,
Slc25a25, Ifna13, Synpo, Pou6f1, Cryba4, Adam17, Celf5, Mthfd1l, Cct5, Cct6b, Sptlc2, Rps17, Lclat1, Hlx, Pacrg, Vps29, Commd3, Gpr156, Lasp1, Ung, Srp19, Fyttd1, Prkce, Alms1, Amdhd2,
Atp10d, Lgr4, Cdh26, Chic2, Elmod3, Accs, Rrm2, Mrpl43, Grpel1, Loxl1, Coxfa4, Slc29a4, Igf2bp3, Elmo2, Bsdc1, Arrdc1, Cgrrf1, Ubap1, Cd9, Dpagt1, Mdm2, Rab13, Eef2k, Mtap, Pabpn1l,
Id1, Itga7, Wdr43, Abhd11, Pabpn1, Slc39a1, Lsm6, Dusp4, Ece1, Shb, Sbds, Mtpap, Tax1bp3, Blcap, Slc25a13, Pgpep1, Dst, Acsbg1, Shprh, Nanp, Pnrc1, Rgs16, Cbr1, Hspa12a, Zcchc2,
Plcg1, Sars2, Ccl25, Nxph1, Trit1, Eif4ebp1, Pcdhac2, Ppp1cb, Atxn7l1, Lef1, Slc25a20, Cul5, Gins1, Dyrk2, Tulp3, Tgfbr3, Epgn, Sall2, Ptk2b, Clca2, Socs1, Osbpl11, Ppcdc, Tmed10, Spata18,
Crim1, Fndc3a, Smurf1, Timp3, Rara, Trpm3, Sucnr1, Dnajc19, Gas1, Cdh11, Zhx1, Rrp1, Fabp3, Magi3, Pik3c2b, Cdc42ep4, Xcl1, Abhd1, Tmem135, Edn2, Slc35b1, Il2ra, Ndufaf1, Cald1, Got1,
Safb2, Dnaja4, Qsox2, Pex19, Pgrmc2, Nudt18, Ppp4r1, Cacna1a, Alox5ap, Bnip3, Ankrd44, Atg7, Wdr89, Ddah1, Fads3, Zfyve1, Abcg1, Xrcc2, Hoxa6, Ccnt1, Nek2, Dysf, Sntb2, Mpg, Gmds,
Slc24a4, Ubl3, Bcl11b, Plekha8, Coq3, Hemk2, Atxn1, Pdhx, Fdx1, Hacl1, Irgq, Ank3, Mlph, Fkbp5, Lpin3, Kif13a, Cidec, Psmc5, Zbtb2, Qpct, Commd5, Adamts15, Armcx1, Dpp9, Polr1d,
Adcy5, Sft2d1, Asns, Smg5, Bhlhe40, Ydjc, Cmtm4, Eif5b, Adcy10, Sesn3, Gramd1b, Bbx, Myl4, Lrrc36, Cacng7, Igf1, Sstr4, N4bp2l1, Pcbp1, Wdfy2, Slc8a1, Reep5, Rdh16, Ufsp2, Brdt,
Coro1b, Srrm1, Ifrd1, Pnpla6, Tm9sf4, Sco1, Pex10, Tnfrsf1a, Sftpb, Cabp1, Cyyr1, Eif4e2, Oaf, Mnd1, Wdr5

Set: PPARG 20887899 ChIP-Seq 3T3-L1 Mouse
Study: PMID:20887899
